cysteine-type endopeptidase activity
Schizosaccharomyces pombe, Gene Ontology annotations

Catalysis of the hydrolysis of internal, alpha-peptide bonds in a polypeptide chain by a mechanism in which the sulfhydryl group of a cysteine residue at the active center acts as a nucleophile.

Identifier: GO:0004197
Synonyms: thiol endopeptidase activity
Parent terms: is a endopeptidase activity; is a cysteine-type peptidase activity
Child terms with annotated genes: GPI-anchor transamidase activity (2); ubiquitin-like protein-specific endopeptidase activity (2)
Aspect: molecular function
Evidence codes: IBA biological aspect of ancestor; IEA electronic annotation; IMP mutant phenotype; ISO sequence orthology; NAS non-traceable author statement

Genes annotated directly (3):
- atg4 (Atg8 deconjugator Atg4): enables, ISO (has input atg8; part of protein processing); IBA
- cut1 (separase): enables, IEA; IBA
- pca1 (metacaspase Pca1): enables, IMP PMID:17898859; IBA; IEA

Complexes and other annotated entities (1):
- Separin-securin complex: enables, NAS PMID:8978688

Further genes annotated to more specific terms (4):
- gaa1 (GPI-anchor transamidase complex subunit Gaa1)
- gpi8 (GPI-anchor transamidase)
- ulp1 (SUMO deconjugating enzyme Ulp1)
- ulp2 (SUMO deconjugating cysteine peptidase Ulp2)
